# hereditary spastic paraplegia 63

Organism: Homo sapiens
Source: GenCC gene-disease validity submissions

Genes (1):
- AMPD2 (adenosine monophosphate deaminase 2): limited (unknown, Labcorp Genetics (formerly Invitae)) PMID:24482476 PMID:27159321; supportive (autosomal recessive, Orphanet) PMID:24482476

Identifier: MONDO:0014305
